Organism: Homo sapiens
Source: Harmonizome dataset NURSA Protein-Protein Interactions
Set type: interacting protein
Association: protein-protein associations by co-occurrence of proteins in complexes recovered using IP-MS
Measurement: protein complex by immuno-precipitation followed by mass spectrometry

Genes (15):
- ERH (ERH mRNA splicing and mitosis factor)
- H2BC13 (H2B clustered histone 13)
- EXOSC3 (exosome component 3)
- NFYA (nuclear transcription factor Y subunit alpha)
- GALNT5 (polypeptide N-acetylgalactosaminyltransferase 5)
- CDHR5 (cadherin related family member 5)
- H2AZ2 (H2A.Z variant histone 2)
- H4C1 (H4 clustered histone 1)
- RAB37 (RAB37, member RAS oncogene family)
- LCN1 (lipocalin 1)
- ATP5F1B (ATP synthase F1 subunit beta)
- SRP9 (signal recognition particle 9)
- ATP5F1A (ATP synthase F1 subunit alpha)
- C4A (complement C4A (Chido/Rodgers blood group))
- PTBP3 (polypyrimidine tract binding protein 3)

Gene set: MYL12B
myosin, light chain 12B, regulatory. The activity of nonmuscle myosin II (see MYH9; MIM 160775) is regulated by phosphorylation of a regulatory light chain, such as MRLC2. This phosphorylation results in higher MgATPase activity and the assembly of myosin II filaments (Iwasaki et al., 2001 [PubMed 11942626]).[supplied by OMIM, Mar 2008] (NCBI Entrez Gene Database, 103910)
Link: http://www.ncbi.nlm.nih.gov/gene/103910
